# PMC3457170 F4

Organism: Homo sapiens
Source: Enrichr library PFOCR Pathways 2023
Set type: genes read from a pathway figure of a published paper
Resource: https://pfocr.wikipathways.org/

Genes (13):
- EIF2AK4 (eukaryotic translation initiation factor 2 alpha kinase 4)
- EIF2S1 (eukaryotic translation initiation factor 2 subunit alpha)
- IFNA14 (interferon alpha 14)
- IFNAR2 (interferon alpha and beta receptor subunit 2)
- IL22 (interleukin 22)
- IL22B
- IRF9 (interferon regulatory factor 9)
- MAPK8IP3 (mitogen-activated protein kinase 8 interacting protein 3)
- MED14 (mediator complex subunit 14)
- RNASEL (ribonuclease L)
- STAT1 (signal transducer and activator of transcription 1)
- STAT2 (signal transducer and activator of transcription 2)
- STAT3 (signal transducer and activator of transcription 3)

Study: PMC3457170
